Organism: Sus scrofa
Source: Gene Ontology annotations
Aspect: biological process
Evidence codes: IBA biological aspect of ancestor; IEA electronic annotation; ISS sequence or structural similarity

Genes annotated directly (3):
- CASS4 (Cas scaffold protein family member 4): involved in, ISS
- TRIOBP (TRIO and F-actin binding protein): involved in, IBA
- CDC42 (cell division cycle 42): involved in, IEA; ISS

Genes annotated directly: involved in, IEA (16):
FERMT2, CRK, CIB1, OLFM4, RAC3, CALR, TESK1, DOCK5, GSK3A, UNC13D, CARMIL1, NRP1, P4HB, CRKL, ABL1, MDK

GO term: positive regulation of substrate adhesion-dependent cell spreading
Any process that activates or increases the frequency, rate or extent of substrate adhesion-dependent cell spreading.
Identifier: GO:1900026
Synonyms: positive regulation of cell spreading during cell substrate adhesion; positive regulation of substrate adhesion dependent cell spreading; up regulation of cell spreading during cell substrate adhesion; up regulation of substrate adhesion dependent cell spreading
Parent terms: is a positive regulation of cell-substrate adhesion; is a regulation of substrate adhesion-dependent cell spreading
Regulates: positively regulates substrate adhesion-dependent cell spreading
